MEF2B (myocyte enhancer factor 2B)
Homo sapiens, ChEA3, GTEx co-expression library

Content: the 300 genes whose expression follows the factor's most closely across GTEx samples

Co-expressed genes (300):
MOB3A BATF RAC2 NCF1C NCF1 PTPN6 LAT2 SP110 LINC00528 PSMB9 BTK ARID3A PLCG2 TASL GPR132 NCF1B SASH3 ACAP1 APOBEC3G IL2RG FERMT3 CORO1A PIK3CD LSP1 SNX20
WAS GPSM3 APOBEC3D VAV1 ARHGAP30 CD53 RNASET2 GNGT2 LAPTM5 P2RY8 DOCK2 MYO1G RILPL2 STK4 RINL NRROS NMI MXD3 SIT1 IGFLR1 LIMD2 CD37 NRM IRAG2 GMIP
DOK3 PTPN22 IRF7 IRF5 RHOG MX2 ICAM3 DOK1 LY86 SCIMP CXorf38 TLR9 LYN LINC01841 GRAP TRIM21 APBB1IP GRK6 LPXN ITGB2-AS1 CEACAM21 CYBC1 DEF6 IFNAR2 LINC00877
RAB8A SHKBP1 APOBEC3F IRF2 SOWAHD TLR6 PLEK CD300A RIN3 ARHGAP15 PSTPIP1 SLAMF6 PDE6G RGS19 ISG20 DENND1C MICB PPCDC ARHGDIB CSK SEPTIN1 MIIP ARHGAP9 LINC00426 MIR3667HG
ZNF586 FGD3 CD27 CGAS TRAF3IP3 ADAM8 ST8SIA4 ZDHHC18 ARPC1B UNC13D TBC1D10C BACC1 SNX11 RNASEK SP140 PSMB8-AS1 NCF4 ARL11 QTGAL HSH2D MSL3 CD48 PSMB8 ADGRG5 LMNB1
PIK3CD-AS1 CYTIP ARPC4 GMFG JAK3 IL12RB1 RHOH COTL1 MAP4K1 RFXANK SAP25 PIK3CG SIPA1 VASP SKAP1 ARHGAP45 BIN2 CYBA ZNF394 SPI1 POLR1H SCLT1 NCKAP1L TSPOAP1-AS1 DLEU2
C14orf93 GPR65 IL27RA CRLF3 RUBCNL APOBEC3H TYK2 RPS6KA1 AIM2 PFKFB4 APOBR CFP PIK3R5 LCP1 C19orf38 PATL2 ANKRD44 SELPLG LPAR2 RNF113A PPP1R18 H2BC12 FMNL1 ITGB7 SEMA4A
CNPY3 HCLS1 GIMAP2 HCP5 WIPF1 HLA-B ZBP1 SYK S1PR4 PYCARD INTS4 MYO1F B9D2 INPP5D MFNG ELF4 HCST CD52 CWF19L1 GRAP2 NCF2 ST20 ALPK1 SWSAP1 CD86
LILRB3 RASGRP4 LST1 UBALD2 SHISAL2A LILRA2 CRTC2 IL10RB PELATON NUTM2B-AS1 DPEP2 RASAL3 SLC12A9 C16orf54 NFKBID RARA-AS1 ARHGAP25 HLA-J TOP3A CYTH4 CARD8-AS1 PRAM1 LCK CLEC4A PPM1M
HAUS4 TEPSIN THEMIS2 MYD88 TYROBP SIRPB1 PTPRCAP SIGLEC5 PSMB10 POU2F2 TIPE2 NDOR1 TREML2 LINC00954 TACC3 PILRA APOBEC3B TRIM25 STK10 SIGLEC7 LINC00937 GPR141 TNFRSF9 HBB CEACAM3
TAP1 HDAC10 LRRC25 TMEM156 ANXA2R NFKBIE ARRB2 UNC119 IKZF1 SENCR PARVG NFE2 XPO6 ZNF581 HCK VIM-AS1 LITAF IL21R NDE1 IFITM1 AOAH STX10 EVI2B PGS1 ZNF230
MCTP2 HLA-L STXBP2 TBXAS1 GP1BA PPP4C LINC01410 C3orf86P ABI3 CD300LF TGFB1 SAMSN1 CSF2RA CLEC2D FUT7 ADGRG3 ZNF101 PTPN7 TREML3P BCL2A1 HTRA2 CDA CARD16 ASB16-AS1 PEAK3
